GO term: oxidoreductase activity, acting on the CH-NH group of donors, quinone or similar compound as acceptor
Species: Arabidopsis thaliana
Database: Gene Ontology annotations
Description: Catalysis of an oxidation-reduction (redox) reaction in which a CH-NH group acts as a hydrogen or electron donor and reduces quinone or similar compound.
Identifier: GO:0016649
Parent terms: is a oxidoreductase activity, acting on the CH-NH group of donors
Child terms with annotated genes: electron-transferring-flavoprotein dehydrogenase activity (3); proline dehydrogenase activity (2)
Aspect: molecular function
Evidence codes: IEA electronic annotation

Genes annotated directly (1):
- AT5G38710 (Methylenetetrahydrofolate reductase family protein): enables, IEA

Further genes annotated to more specific terms (4):
ERD5, ETFQO, AT3G44190, AT5G22140
